Organism: Caenorhabditis elegans
Source: WormEnrichr library GO Biological Process AutoRIF Predicted zscore
Set type: genes predicted for the term from their co-expression with genes already linked to it

Genes (199):
aakg-1 AC8.10 AC8.3 ace-2 adpr-1 agef-1 akap-1 ama-1 apc-17 atl-1 attf-3 B0511.12 B0546.3 bltp-2 C28H8.3 C34F6.10 C36B1.9 camt-1 cand-1 cbp-1 cdh-1 cmtr-1 daf-2 daf-5 daf-8
dapk-1 dcaf-1 denn-4 dgk-4 dhc-1 dip-2 dkf-2 dnbp-1 ecps-1 eel-1 egl-10 egl-2 egl-4 egl-8 ego-2 epg-5 F09E5.10 F28C1.3 F32B5.7 F39C12.1 F46F11.1 F48E8.4 F54B3.1 F55F10.1 F59E12.16
F59E12.6 fhip-1 fnip-2 frl-1 frm-1 gap-1 gck-4 gcn-1 gcy-28 gei-8 gfrl-1 gon-1 gon-2 hda-4 hecd-1 hgap-2 hif-1 hpo-11 hum-2 ilcr-1 ints-1 jac-1 kcc-2 kdin-1 klp-4
larp-1 let-363 let-716 let-765 lin-14 lin-59 lpd-3 lrk-1 lrp-2 lst-6 magu-1 mca-3 mgl-2 mig-38 mnk-1 mpz-1 mrck-1 mtm-10 ncr-1 nhl-2 nhr-119 nhr-88 noa-1 nrx-1 nxf-1
olrn-1 osm-3 pad-1 par-1 pde-2 pde-6 pes-7 pezo-1 phka-1 phkb-1 phkg-1 pifk-1A plc-1 pld-1 plx-1 pmr-1 pod-2 pqn-41 pqn-87 ptp-3 qui-1 rabx-5 rbc-1 rbc-2 rde-12
rhgf-3 rme-8 rpi-2 rpm-1 rpoa-1 sax-7 scc-2 scpr-1 scyl-1 sdc-3 sel-2 set-16 sma-9 smg-1 smgl-1 snf-6 snx-13 spl-3 ssl-1 T04C9.1 T24B8.7 tag-151 tank-1 tbc-14 tbc-17
tcer-1 ten-1 tftc-1 toe-1 tra-2 trm-2A trpp-8 trr-1 ttc-7 tub-2 twk-2 ubr-1 ubr-4 unc-103 unc-116 unc-13 unc-16 unc-2 unc-26 unc-33 unc-44 unc-53 unc-68 unc-70 unc-73
uso-1 vab-10 vps-11 vps-13D vps-50 wdfy-3 xpd-1 xrn-1 Y39A1A.22 Y39G10AR.11 Y50D7A.8 Y54E10A.11 Y54E2A.4 Y60A3A.11 Y71F9B.6 Y71G10AR.4 Y71G12B.13 Y71H2B.8 Y75B8A.13 Y79H2A.3 Y92H12A.5 zfr-1 znfx-1 zoo-1

Gene set: tRNA metabolic process (GO:0006399)
